Organism: Rattus norvegicus
Source: Rat Genome Database disease ontology annotations
Evidence codes: ISO sequence orthology

Genes annotated directly (1):
- Il1rapl1 (interleukin 1 receptor accessory protein-like 1): ISO from OMIM; ISO from ClinVar PMID:25741868

Disease: non-syndromic X-linked intellectual disability 21
A non-syndromic X-linked intellectual disability characterized by a spectrum of cognitive neurologic impairments ranging from moderate mental retardation to high-functioning autism that has material basis in hemizygous mutation in the IL1RAPL1 gene on chromosome Xp21.3-p21.2.
Identifier: DOID:0112022
Synonyms: INTELLECTUAL DISABILITY, X-LINKED 21; MRX21; MRX34; XLID21; X-linked intellectual developmental disorder 21; X-linked mental retardation 21
Parent terms: is a non-syndromic X-linked intellectual disability; is a X-linked recessive disease
